retrograde transport variant
Caenorhabditis elegans, WormBase phenotype annotations

Animals exhibit variation in the directed movement of organelles or molecules along microtubules from the cell periphery in nerve cell axons to the cell body, compared to control.

Identifier: WBPhenotype:0002039
Parent terms: is a neuron physiology phenotype

Genes whose perturbation gives this phenotype (4):
- dhc-1 (Dynein heavy chain, cytoplasmic): (allele) WBPaper00038128
- ptl-1 (Microtubule-associated protein): (allele) WBPaper00038442
- unc-116 (Kinesin heavy chain): (allele) WBPaper00038128; (RNAi) WBPaper00044618
- unc-16 (JNK-interacting protein): (allele) WBPaper00038128
